Transcription factor: HIVEP1 (HIVEP zinc finger 1)
Species: Homo sapiens
Database: ChEA3, ARCHS4 co-expression library
Content: the 300 genes whose expression follows the factor's most closely across public RNA-seq samples

Co-expressed genes (300):
VN1R67P, REL, SMG1, CFLAR, EP300, NFAT5, KMT2C, TRAF1, RPL23AP71, SMG1P1, HIVEP2, PRDM2, IRF4, CHD2, AKAP13, MACF1, BIRC6, UBR4, SMG1P3, MED13, FNBP1, NFKB2, HLA-DQA1, UBR5, TET3,
SPEN, CDK12, RNF169, MED13L, TET2, JMJD1C, RREB1, PRRC2C, BACH1, VPS13B, TRIP12, IKZF2, KAT6A, AHR, ZC3H12C, KDM6B, SFT2D2, SMCR8, GCNA, VPS13D, OTUD4, CYLD, XRN1, WNK1, DBIP2,
DOCK10, NIPBL, KDM7A, KCNG4, KMT2A, MTRNR2L6, HERC1, UTRN, CFL1, BLTP1, MALT1, HUWE1, ELK4, KMT2D, HLA-N, KIAA1328, USP34, NUFIP2, MAML2, BOD1L1, CREBBP, KDM2A, CHD1, ZNFX1, CYC1,
BCL2, CD80, SLC12A6, LSM4, GPR65, DICER1, LNPEP, AFF4, MTRNR2L8, AFF1, IQGAP1, PCNX1, CRYBG1, ATP11B, ABCA6, LY75, PPTC7, USF3, ZNF609, HELB, TCF20, ATXN7, ZHX1, EPC1, TNFAIP3,
SPG11, NUP153, ANKLE2, ZC3H12D, COX5A, NFKBIZ, WDFY3, PPP1R15B, AP2S1, RESF1, COX8A, CBL, ICOSLG, BPTF, DMXL1, KANSL1, PRDX5, SNRPB, TRPM7, TRAF3, SETX, AURKAIP1, BHLHE40, ATP9B, LCP2,
UQCRC1, DDX6, MYCBP2, PARP14, RPAP2, ZNF716, NDUFB11, MRPL12, MTRNR2L10, DENND4A, PEBP1, TAB2, MLF2, CCT7, TNF, ECHS1, ALMS1, PEAK1, ARID1B, DOCK2, NIN, DMXL2, MRPS34, BANF1, PHB1,
ASH1L, NME2, BIRC3, ATM, ZNF267, SOD2, POLR2E, BTAF1, TUFM, WDR26, PRELID1, SMCHD1, EDEM1, RIC1, C1QBP, NR2C2, SETD2, ZNF264, MDH2, RPL8, SLAMF1, AHCY, WAC, RANBP2, NDUFS5,
HSD17B10, NR3C1, NUDC, GATAD2B, VPS13C, HELZ, DNAJC24, SLC25A51, GPR132, NDUFB10, TAOK1, PSMD8, SCAF8, NKTR, DDX60L, MTRNR2L1, USP24, APOL6, ATP5MC1, AAK1, NDUFAB1, SNRPD3, SSH2, RAPGEF2, CLN5,
AGO3, PARK7, ZBTB37, ATP13A3, COX6A1, EPG5, COXFA4, CYTIP, SLFN5, NME1, ARF5, SP1, EDF1, CLIP1, SRRM2, DUSP5, FNDC3B, STK4, MAP3K1, PELI1, TMEM131, SNX29, MAP3K2, ZZEF1, TMEM131L,
CD83, SYNE3, CIITA, SERF2, MGA, ITSN2, SETD5, TIMM13, SRCAP, ETV3, OGT, CHCHD2, POLD2, AAMP, GVINP1, NHP2, GADD45GIP1, PSMA7, FRK, CCT3, COX4I1, GPX4, IL21R, ATXN1, ANKRD33B,
SNRPD2, NSD1, MPV17L, LPP, XAF1, NDUFA13, FOSL2, MRPL41, TUT7, DOCK8, MRPL28, MBNL1, CD200, TMEM106A, COX6B1, NCOA2, MAP3K5, ATP5PO, RNF213, TRMT112, CD274, RUVBL2, PRDX6, MRPL11, RBM33,
KYNU, TAF1, TMEM147, SZT2, MRPL51, PATL1, ZNF318, KLHL6, COX5B, NME4, MIPOL1, HOOK3, DYRK1A, BLOC1S6, AP2M1, DDHD1, GCSH, STOML2, TIGD1, RLF, SLC25A1, ARFGEF1, RAPGEF1, ZCCHC2, PSMD4
